GO term: microtubule cytoskeleton organization involved in establishment of planar polarity
Species: Bos taurus
Database: Gene Ontology annotations
Description: A process that is carried out at the cellular level which results in the assembly, arrangement of constituent parts, or disassembly of cytoskeletal structures comprising microtubules and their associated proteins and contributes to the establishment of planar polarity.
Identifier: GO:0090176
Synonyms: microtubule cytoskeleton organisation involved in establishment of planar polarity
Parent terms: is a microtubule cytoskeleton organization; part of establishment of planar polarity
Aspect: biological process
Evidence codes: IEA electronic annotation

Genes annotated directly (1):
- PAFAH1B1 (platelet activating factor acetylhydrolase 1b regulatory subunit 1): involved in, IEA
